regulation of translational initiation
Drosophila melanogaster, Gene Ontology annotations

Any process that modulates the frequency, rate or extent of translational initiation.

Identifier: GO:0006446
Parent terms: is a regulation of translation
Regulates: regulates translational initiation
Child terms with annotated genes: negative regulation of translational initiation (18); positive regulation of translational initiation (4); regulation of cytoplasmic translational initiation (3)
Aspect: biological process
Evidence codes: IBA biological aspect of ancestor; IC inferred by curator; IDA direct assay; IEA electronic annotation; ISS sequence or structural similarity

Genes annotated directly (9):
- CG13344 (uncharacterized protein): involved in, IEA
- eIF2Bbeta (eukaryotic translation initiation factor 2B subunit beta): involved in, IEA
- eIF3a (eukaryotic translation initiation factor 3 subunit a): involved in, ISS
- eIF3b (eukaryotic translation initiation factor 3 subunit b): involved in, ISS
- eIF3d1 (eukaryotic translation initiation factor 3 subunit d1): involved in, IDA PMID:18797514
- eIF3d2 (eukaryotic translation initiation factor 3 subunit d2): involved in, ISS
- eIF3j (eukaryotic translation initiation factor 3 subunit j): involved in, IDA PMID:17392269
- eIF3k (eukaryotic translation initiation factor 3 subunit k): involved in, IEA
- Gcn2 (Gcn2): involved in, IC PMID:9139706; IDA PMID:9649537; IEA

Genes annotated directly: involved in, IBA (4):
- CG13124 (uncharacterized protein)
- PEK (pancreatic eIF-2alpha kinase)
- CG5726 (uncharacterized protein)
- Paip1 (Poly(A) binding protein interacting protein 1)

Further genes annotated to more specific terms (22):
- Unr (Upstream of N-ras)
- CG15236 (uncharacterized protein)
- Hsp67Bc (Heat shock gene 67Bc)
- cup (cup)
- bol (boule)
- Thor (thor)
- Gyf (Gigyf)
- mir-2a-2 (mir-2a-2 stem loop)
- CG7857 (uncharacterized protein)
- mir-2a-1 (mir-2a-1 stem loop)
- CG7029 (uncharacterized protein)
- mir-2b-1 (mir-2b-1 stem loop)
- mir-2b-2 (mir-2b-2 stem loop)
- Sxl (Sex lethal)
- Paip2 (polyA-binding protein interacting protein 2)
- mir-2c (mir-2c stem loop)
- Exd2 (Exonuclease 3'-5' domain-containing 2)
- me31B (maternal expression at 31B)
- CG6923 (uncharacterized protein)
- Tcs3 (Threonyl-carbamoyl synthesis 3)
- aub (aubergine)
- l(2)efl (lethal (2) essential for life)
